Disease: Cerebellar atrophy
Species: Homo sapiens
Database: DisGeNET, all sources
UMLS: C0740279
Class: Disease or Syndrome

Score 0.3 or more (2):
- PCYT2 (phosphate cytidylyltransferase 2, ethanolamine)
- CACNA2D2 (calcium voltage-gated channel auxiliary subunit alpha2delta 2)

Score 0.1 to 0.3 (271):
CACNA1A, PLA2G6, SETX, ITPR1, ATP8A2, ACO2, KIF1A, EXOSC9, ATXN1, CACNA1G, EMC1, AGTPBP1, APTX, MSTO1, SLC39A8, WDR73, DAB1, FGF12, GRID2, GRN, KCNMA1, MECP2, ATXN3, PPP2R2B, PRKCG,
PRNP, PSEN1, ATXN7, SCN2A, SCN8A, SPG7, SPTBN2, TBP, CNTNAP1, GPAA1, PMPCB, TUBB4A, COG5, SLC9A6, AFG3L2, POLR3A, SYNE1, PIGN, SACS, EXOSC3, ANO10, ATAD3A, POLR3B, SNX14, UBA5,
TTBK2, KCTD7, SAMD9L, BRAT1, ACY1, ADSL, SLC25A4, ATP1A3, ATP2B3, ATP6V1A, BCS1L, CA8, SCARB2, CDC42, LYST, ERCC8, CLCN7, TPP1, COL4A1, CRAT, CTSD, CYB5A, CYP27A1, CYB5R3, DNMT1,
EEF2, CLN8, ERCC3, ERCC5, ERCC6, FAT2, FKTN, FGF14, FMR1, GNAO1, GRM1, HARS1, HTT, IFRD1, STT3A, KCNA1, KCNC3, KCND3, KCNJ10, MAG, MAN2B1, MDH2, MME, MRE11, MVK,
MYH3, NDUFA9, NDUFS1, NDUFS4, NEUROD2, OPA1, PCNA, PDYN, PEX10, POLG, DNAJC3, PEX2, RFC1, ATXN8OS, SLC1A3, SPTAN1, ELOVL4, CDKL5, STXBP1, TAF1, TBCD, TBCE, TK2, TOP3A, TRPC3,
UBTF, UCHL1, SLC35A2, VARS1, VLDLR, XRCC1, ZIC1, AIMP2, NUP214, LAGE3, DEGS1, CASK, CTSF, PIGQ, AP4M1, SLC33A1, ZNHIT3, COG1, MPDU1, TECPR2, DNM1L, BCAP31, ATP6AP2, ALG3, STUB1,
WARS2, NOP56, RNASEH2A, POMT1, MTHFS, FARS2, AP4B1, PLK4, KIF1C, PNPLA6, MAGED2, WDR45, AP4S1, POLG2, PNKP, DHX30, SPART, POGZ, ATP13A2, EXOSC2, AP4E1, SLC39A14, PIK3R5, PLD3, FRRS1L,
CIZ1, ATXN10, TXN2, RTTN, ABHD12, CYFIP2, COQ2, PCLO, RRM2B, YARS2, SEPSECS, PIGP, UFM1, LIPT1, PIGT, PTRH2, WWOX, RNF216, GTPBP2, GDAP2, TTC19, ADPRS, DARS2, VPS53, FOXRED1,
OSGEP, PACS1, CCDC88A, NGLY1, TDP1, VPS11, TWNK, MFF, COQ8A, COQ9, RARS2, MCOLN1, SCYL1, GBA2, OVOL2, PRUNE1, ELOVL5, ZNF335, IRF2BPL, COA7, FKRP, FA2H, SRD5A3, NARS2, SLC25A22,
ALG9, L2HGDH, OPA3, TSEN2, COL18A1, LNPK, CLPB, TRIM8, TMEM47, COG8, NKX6-2, SERAC1, REPS1, RFT1, COG7, MGME1, MARS2, PIGS, TRAPPC6B, WDR81, MICOS13, TBC1D20, TANGO2, NADK2, BEAN1,
SIK1, CKAP2L, TMEM92, ARX, FCSK, IBA57, VWA3B, STT3B, HEPACAM, RNASEH1, SYT14, MFSD8, RNU12, SUMF1, TMEM240, TGM6, TUBB2B, ATXN8, CRPPA, BIVM-ERCC5, EMC1-AS1

Score below 0.1, mostly text-mined (48):
PMM2, AFP, ATM, CYP2C9, ATXN2, TPO, THG1L, C9orf72, ALB, VPS51, CHIT1, COX8A, CSF1R, FXN, GAD1, GALC, HSD17B4, HSPA4, KCNN3, LY6E, MAPT, NBN, PAEP, PLA2G1B, PKN1,
RORA, WT1, YWHAZ, BRAP, HERC1, MSC, LONP1, MED17, NUP93, ABCB6, GCN1, TBK1, PNPLA8, ACTL6B, CWF19L1, NLRP2, AARS2, SIL1, REEP1, NUBPL, ATAD3B, DNAJC19, PLB1
